Organism: Gallus gallus
Source: Gene Ontology annotations
Aspect: cellular component
Evidence codes: IBA biological aspect of ancestor; IEA electronic annotation; ISS sequence or structural similarity

Genes annotated directly (3):
- PRPF3 (pre-mRNA processing factor 3): part of, IEA; IBA; ISS
- SNRPE (small nuclear ribonucleoprotein polypeptide E): part of, ISS; IBA
- SNRPN (small nuclear ribonucleoprotein polypeptide N): part of, ISS; IBA; IEA

Genes annotated directly: part of, IBA (5):
A0A8V0YUS2, LSM3, LSM5, LSM6, ZMAT2

Genes annotated directly: part of, IEA (12):
CFAP410, LOC112530002, LOC121108097, LSM4, LSM8, PPIH, SNRNP200, SNRNP40, SNRPF, SNRPGP15, TXNL4A, USP39

Genes annotated directly: part of, IBA; IEA (4):
EFTUD2, PRPF4, PRPF6, SNRPD2

Complexes and other annotated entities (1):
- non-coding RNA: part of, IEA

GO term: U4/U6 x U5 tri-snRNP complex
A ribonucleoprotein complex that is formed by the association of the U4/U6 and U5 snRNPs.
Identifier: GO:0046540
Synonyms: U4/U6.U5 snRNP complex
Parent terms: is a spliceosomal tri-snRNP complex
